bronchiolo-alveolar adenocarcinoma
Mus musculus, Alliance of Genome Resources disease annotations

A lung adenocarcinoma characterized by a predominantly lepidic pattern and 5 mm or less invasion in greatest dimension.

Identifier: DOID:4926
Synonyms: alveolar adenocarcinoma; alveolar adenocarcinomas; alveolar carcinoma; alveolar carcinomas; Alveolar Cell Carcinoma; bronchioalveolar carcinoma
Parent terms: is a lung adenocarcinoma
Evidence codes: IEA electronic annotation

Associated genes (10):
- Alx4 (aristaless-like homeobox 4): implicated via orthology, IEA based on ALX4 (Hsa)
- Trp53 (transformation related protein 53): implicated via orthology, IEA based on Tp53 (Rno)
- Kras (Kras proto-oncogene, GTPase): implicated via orthology, IEA based on Kras (Rno)
- Ccnd1 (cyclin D1): marker via orthology, IEA based on CCND1 (Hsa)
- Egr1 (early growth response 1): marker via orthology, IEA based on EGR1 (Hsa)
- Gstp3 (glutathione S-transferase pi 3): implicated via orthology, IEA based on GSTP1 (Hsa)
- Gstp2 (glutathione S-transferase, pi 2): implicated via orthology, IEA based on GSTP1 (Hsa)
- Dnmt1 (DNA methyltransferase 1): marker via orthology, IEA based on DNMT1 (Hsa)
- Gstp1 (glutathione S-transferase, pi 1): implicated via orthology, IEA based on GSTP1 (Hsa)
- Egfr (epidermal growth factor receptor): implicated via orthology, IEA based on EGFR (Hsa), Egfr (Rno) | marker via orthology, IEA based on EGFR (Hsa)
